Organism: Homo sapiens
Source: Probes & Drugs

Targets (15):
- ALDH1A1 (aldehyde dehydrogenase 1 family member A1): biochemical pActivity 4.6
- ALOX12 (arachidonate 12-lipoxygenase, 12S type): biochemical pActivity 4.55
- BLM (BLM RecQ like helicase): biochemical pActivity 5.55
- CTDSP1 (CTD small phosphatase 1): biochemical pActivity 5.32
- FFP: biochemical pActivity 4.55
- HPGD (15-hydroxyprostaglandin dehydrogenase): biochemical pActivity 4.55
- KMT2A (lysine methyltransferase 2A): biochemical pActivity 5.0
- L3MBTL1 (L3MBTL histone methyl-lysine binding protein 1): biochemical pActivity 5.05
- MCL1 (MCL1 apoptosis regulator, BCL2 family member): biochemical pActivity 5.39
- MEN1 (menin 1): biochemical pActivity 5.0
- POLB (DNA polymerase beta): biochemical pActivity 5.1
- PTPN11 (protein tyrosine phosphatase non-receptor type 11): biochemical pActivity 5.15
- RORC (RAR related orphan receptor C): biochemical pActivity 4.47
- TGR: biochemical pActivity 4.25
- THRB (thyroid hormone receptor beta): biochemical pActivity 5.15

Compound: WAY-606376
